Organism: Schizosaccharomyces pombe
Source: PomBase single-locus phenotype annotations

Genes whose perturbation gives this phenotype (1):
- mae1 (plasma membrane malate/succinate:proton symporter Mae1): mae1delta (deletion, Substance quantification) PMID:8750236; mae1-LMB24 (unknown, Not assayed or wild type, Substance quantification) PMID:3782042

Phenotype: decreased malate import
A cellular process phenotype observed in the vegetative growth phase of the life cycle in which the import of malate into the cell occurs to a lower extent than normal.
Identifier: FYPO:0001714
Synonyms: decreased malate import across plasma membrane; decreased malate import during vegetative growth; decreased malate import into cell; decreased malate uptake; reduced malate import
Parent terms: is a abnormal malate import
